CYP2A6
Homo sapiens, Harmonizome dataset Pathway Commons Protein-Protein Interactions

cytochrome P450, family 2, subfamily A, polypeptide 6. This gene, CYP2A6, encodes a member of the cytochrome P450 superfamily of enzymes. The cytochrome P450 proteins are monooxygenases which catalyze many reactions involved in drug metabolism and synthesis of cholesterol, steroids and other lipids. This protein localizes to the endoplasmic reticulum and its expression is induced by phenobarbital. The enzyme is known to hydroxylate coumarin, and also metabolizes nicotine, aflatoxin B1, nitrosamines, and some pharmaceuticals. Individuals with certain allelic variants are said to have a poor metabolizer phenotype, meaning they do not efficiently metabolize coumarin or nicotine. This gene is part of a large cluster of cytochrome P450 genes from the CYP2A, CYP2B and CYP2F subfamilies on chromosome 19q. The gene was formerly referred to as CYP2A3; however, it has been renamed CYP2A6. [provided by RefSeq, Jul 2008] (NCBI Entrez Gene Database, 1548)

Link: http://www.ncbi.nlm.nih.gov/gene/1548
Set type: interacting protein
Association: protein-protein associations from low-throughput or high-throughput protein-protein interaction data
Measurement: association by data aggregation

Genes (2):
- POR (cytochrome p450 oxidoreductase)
- CYB5A (cytochrome b5 type A)
